Organism: Homo sapiens
Source: Orphanet rare diseases and associated genes

Associated genes (1):
- UMOD (uromodulin): disease-causing germline mutation(s), PMID:20301530

Disease: UMOD-related autosomal dominant tubulointerstitial kidney disease
A form of autosomal dominant tubulointerstitial kidney disease (ADTKD) due to UMOD mutations that is clinically characterized by bland urinalysis (absence of blood or protein in the urine), chronic kidney disease (CKD) leading to end-stage kidney disease (ESKD) between 20 and 80 years, and gout occurring in 50% of affected individuals.
Identifier: ORPHA:88950
Parent terms: is a Autosomal dominant tubulointerstitial kidney disease; is a Renal ciliopathy
